77 min post first-cleavage Ce
Caenorhabditis elegans, WormBase development annotations

The time period encompassing the 77th minute post first cleavage at 20 Centigrade with respect to Sulston's lineage tree.

Identifier: WBls:0000188
Parent terms: is a occurrent; is a C. elegans life stage occurring during blastula embryo; part of blastula embryo Ce

Genes expressed at this stage (1):
- ref-1 (Regulator of fusion ref-1): WBPaper00040986
